Pathway: GDP-L-fucose biosynthesis I (from GDP-D-mannose)
Species: Mus musculus
Database: MouseCyc, ConsensusPathDB

Genes (2):
- Gmds (GDP-mannose 4, 6-dehydratase)
- Gfus (GDP-L-fucose synthase)
